Organism: Homo sapiens
Source: ChEA3 tissue library, cervix
Content: genes co-expressed with the factor in samples of this tissue

Co-expressed genes (300):
TRIM27, ANKRD61, SLC46A1, SPATA12, C15orf62, POGK, AMER1, SF3B3, NLE1, PHF12, DDX31, CEP85, LIG3, MKS1, LARS2, BLTP2, NUDT13, OTULIN, MMS19, CDAN1, XPO5, USP13, ZNF767P, MRRF, TSEN2,
TICRR, ANAPC1, SLC38A1, NR2C2, DELE1, ELAC2, DCAF1, RP11-667M19.9, HROB, PTCD2, TUBG1P, ZNF398, POLL, HEATR6, TTLL4, HIF1AN, PDCD11, NSD1, SMYD4, GEMIN5, CCNT1, GTPBP2, LRP8, ZBTB40, CPSF7,
PARP6, KIAA0753, CSGALNACT1, SP1, P2RX6, ICE1, HEATR1, EXOSC2, PDE8B, POLR3E, CAMKK1, CTD-2353N24.1, PHB1P9, SPIN2A, RP11-603J24.7, WASH5P, GEMIN4, SPIN3, SRD5A1, MYO19, ANKRD39, ZNF507, DRG2, NAT10, GPD1,
RPL7P57, TOP3A, ACOT8, INTS10, ASXL1, ACAD9, SLC29A2, CH17-258A22.4, ACCS, POLR1A, RTL10, BOLA2P2, ZNF324, MTOR, LHX4, KHNYN, RP11-325L12.5, INO80, PVR, MCM3, MTRR, RPL7P14, QRSL1P3, ZBED10P, RP4-800G7.3,
SART3, ABT1P1, SDHAP2, MADD, FAM156A, KCNK5, ANGEL1, MACROH2A1, SYBU, EZH1, MED22, PPIP5K1, RP11-175P13.3, CENPO, TSR1, NUP160, NAA40, DPH7, ZDHHC16, DCAF8, PHF8, UTP20, KIF24, ZNF239, RFT1,
SIAH3, TMCO6, KANSL1, RP11-162A12.3, POLR1B, CSRNP2, IL17RB, RAF1, ANAPC5, FAN1, CRTC3, DHX8, TTI1, ACTR3B, CRIM1, TYSND1, SEMA6D, INTS4, CENPP, UMPS, RP11-114F3.5, OR7E100P, ACACA, QSER1, CPT1A,
POLR3A, C11orf16, KIAA0319L, ZXDC, KIAA1549, SMG9, UBR4, MZF1, HSD17B1, RP11-290L1.4, MPI, TUBG2, LSG1, SPECC1, ZSCAN29, RORC, APOBEC2, PPRC1, AHCTF1, CDC6, SLC7A6, FANCI, TRIT1, MPP3, METTL3,
NUP98, SETD6, RP11-166O4.4, NCAPD3, XPO6, RP11-493E3.1, DGCR6, MSL1, DDI2, RP11-603K19.1, YY2, ANAPC7, POLG, CCT7P1, IPO9, GCDH, ALMS1, TP53BP1, QSOX2, ZNF324B, NLK, POTEB, ZFYVE27, CHRNA9, TUBB4BP2,
SOCS7, PRMT3, SLC9A8, RP11-56B16.1, DDB1, ATRIP, PMS2, TUBGCP4, SLC22A5, P4HTM, RCC2P6, TBC1D31, TAMM41, FAM86C2P, ZSCAN20, ADCY3, C8orf74, SIK2, TFRC, CC2D1B, ARL17A, SPAG5, ZNF641, STAT5B, SPIN2B,
XXBAC-B562F10.11, ZNF142, KIF22, SH3GL1P2, TTC19, ZYG11A, NEU3, SARM1, ASB14, XPOT, TENT4A, PPP1R26, RP11-227D13.2, ZNF202, RPSAP13, TNPO1, XPNPEP1, MGA, WDR45, ZZEF1, MARCHF6, COG1, NADSYN1, KATNAL2, CNTF,
EMSY, LETMD1, CACNB1, SLC41A3, AFG3L2, NOD1, TUBB8P1, SLC10A5, RP11-359B20.1, DUSP5P1, ME3, RP5-1041C10.3, LA16C-431H6.6, RP11-767N6.2, SOCS5P4, ZNF415P1, LEMD2, MDN1, FHIP1B, NFX1, RP11-1174L13.2, KRT12, TEAD1, GGT1, APBB3,
POFUT3, MARS1, WDR3, AC007256.5, CPS1, MTHFD1L, MSH3, HSPA8P15, MTARC1, HUWE1, DIDO1, BRCA1, TAS2R14, OTUD3, NCR3LG1, GTF3C1, EEF1B2P7, RP4-800M22.2, RP11-589M4.4, MECR, SFMBT1, KANSL2, PIP4P1, ZNF592, RNF216

Transcription factor: ZNF740 (zinc finger protein 740)
